Disease: Hengel-Maroofian-Schols syndrome
Species: Xenopus tropicalis
Database: Alliance of Genome Resources disease annotations
Description: A syndrome characterized by infant or early childhood onset, impaired intellectual development with poor or absent speech, pyramidal signs, microcephaly, short stature, and dysmorphic facial features has material basis in homozygous or compound heterozygous mutation in the BCAS3 gene on chromosome 17q23.
Identifier: DOID:0070408
Synonyms: HEMARS; neurodevelopmental disorder with spasticity, facial dysmorphism, and brain abnormalities
Parent terms: is a autosomal recessive disease; is a syndrome; is a Neurodevelopmental Disorders; is a Muscle Spasticity; is a Craniofacial Abnormalities
Evidence codes: IEA electronic annotation

Associated genes (1):
- bcas3 (breast carcinoma amplified sequence 3): implicated via orthology, IEA based on BCAS3 (Hsa), rudhira (Dme)
